Organism: Rattus norvegicus
Source: Gene Ontology annotations
Aspect: molecular function
Evidence codes: IEA electronic annotation; ISO sequence orthology

Genes annotated directly (1):
- Gfus (GDP-L-fucose synthase): enables, IEA; ISO

GO term: GDP-mannose 3,5-epimerase activity
Catalysis of the reaction: GDP-mannose = GDP-L-galactose.
Identifier: GO:0047918
Parent terms: is a racemase and epimerase activity, acting on carbohydrates and derivatives
